RPT5
Saccharomyces cerevisiae, YeastEnrichr library PPI Hubs BioGRID 2018

Set type: interaction partners of the named gene

Genes (379):
ASN2, DYN1, RPN8, GYP5, VMA2, LYS20, RPT1, SUI2, CPA1, LYS21, RPL5, SPT16, CLA4, NAS2, PRE2, EMW1, ARP2, PFK2, FPR1, MAD1, GAL4, SER33, ASN1, HSP82, GLN4,
FAS2, SPC25, ALD5, SEC4, GUA1, RPL21A, PRE3, SSA1, RPL1B, NAS6, RPN9, TDH3, GLC7, GCN4, TSA1, FMP27, KAR3, RPL16B, RPL23A, PAB1, SEC14, IVY1, URA2, CTF19, ESA1,
RPL11B, SHB17, NSR1, MVD1, TPI1, ARF1, SAM1, SAR1, PET9, PRE9, DPS1, PRE10, SER3, END3, STI1, RPN5, BNI1, VPS20, SSB2, RVS167, CLU1, YDR341C, PUP2, SIR4, RLI1,
HRR25, RCOR3, RPN12, STE20, AMOTL2, ILV5, THR1, FUR1, SNF7, CDC28, HXK2, SPT8, TRP2, HSP78, HOM3, MPS3, RPT3, UBP6, SEC53, RPN13, PRE8, CAF40, PAC1, SPT15, YRB1,
RPL10, RPN3, RPS25A, HSK3, TDH1, RPT5, PRE6, RPP0, FAA1, FRS2, RPS6B, PRE5, BUD27, RPL43B, RPS16B, TMA19, HOT1, CCT4, MMS22, RPL30, RPS4B, OAC1, ARO8, HDA2, TOM1,
CCT7, NOT3, CDC60, KRS1, DBF2, CYC7, YEF3, VMA1, SND3, MBF1, ALA1, COF1, CAM1, SCL1, GRS1, SUP45, LEU1, TIF3, TIF4631, RPA190, DPM1, NIP100, GON7, NNF2, PDA1,
COY1, FBA1, TCP1, RPS2, RPN1, FRS1, TKL1, YGR130C, UBC, SUB2, RAD23, SPT21, GLY1, PSA1, SSD1, URA5, TUB2, ADO1, TRX1, TAL1, ATG17, CYS4, RPL15A, PSE1, RPS22A,
ADH1, ERG6, RPT4, GLK1, CNL1, TRP5, ACS2, RPT2, DLD3, SAM2, PSMC6, PHO85, POL30, RPS13, RPN14, RPS27B, GET3, FUS3, SLK19, RPS11B, KAP123, ADE5, PKH2, IMD3, UBP8,
RPS18A, ERG20, SES1, RPS0A, SPC24, SET2, ESC1, GTB1, HOM2, GIS2, RPA135, GPM1, YAP6, RPN11, RPS9B, THS1, CSE4, SSE1, NNF1, CDC48, RPS1A, REC107, PGI1, PGK1, ZPR1,
TEA1, STP22, SAC6, GND1, PAN5, VPS5, HSP104, EFT2, MRP8, YHB1, SOK1, OLA1, MGA1, NUF2, SAH1, EST1, PMA1, RPN6, ATF4, ARB1, NSP1, DUR1, CCT3, ASC1, HEF3,
RNR2, ARG3, RPL20A, SBP1, SCS2, RTN1, UBA1, RPS8A, RPO21, LAM4, URA7, YTA6, PGD1, RPS3, GDH1, POR1, RVB1, GFA1, CPA2, PUP3, CCT8, BMH1, NAT1, TLG1, ERG13,
FRT1, PFD1, ADK1, TIF2, STV1, RPN2, DDI1, DED81, HOG1, RPL14B, GPP1, SSA2, RPA43, MET6, GLN1, VPS60, GCD11, ALD6, MDM1, LPX2, LGE1, RPS0B, HSC82, ENO2, ILS1,
ARR1, GPD2, MLP2, RAD4, GPD1, MES1, CDC19, SGF29, SSS1, AHA1, PSG1, ERG2, NIP1, GSP1, GIM3, RPN10, RPL12B, RPN7, DHH1, PRE1, TEF4, RPT6, FAS1, ACT1, DSK2,
SEM1, TEF2, YSW1, SHM2, DBP3, NEW1, KEL1, YDJ1, ADE6, CDC3, BMH2, ARG1, HYP2, APT1, HSM3, ATP1, PFK1, PDC1, RPL8A, ERG10, MET17, CPR6, RVB2, VAS1, GCN20,
TRX2, LNP1, CDC5, CPR1, GAT2, RPN4, TYS1, TUB1, RNR1, SSB1, RPL4A, TSC11, SEC27, MIR1, RPS14A, GCN5, PRE4, RPL9A, LAS1, RPL7B, RPS5, KIN3, VAM7, DBP5, ECM29,
SWC3, TAF6, YHR020W, UBI4
